# SOX11 (SRY-box transcription factor 11)

Organism: Homo sapiens
Source: DoRothEA
Confidence scale: A (highest, curated) to E (lowest, predicted from motifs or co-expression)

Confidence C, positive mode of regulation (29):
AFF3, ANK2, ATP10B, CACHD1, CDH11, CHODL, COL28A1, DMD, DOCK4, DST, EPHA7, ERC1, GRIA2, MAP4K4, MECOM, MID1, NEDD4L, PCLO, PTK2, RAPGEF4, RAPGEF5, RIMS1, RIMS2, RP1, RUNX1,
SOX5, TANC1, TEAD1, ZBTB20
